Organism: Mus musculus
Source: miEAA, miRPathDB GO Biological process mature

microRNAs (1):
mmu-miR-1960

microRNA set: glycosphingolipid metabolic process
